Organism: Schizosaccharomyces pombe
Source: Gene Ontology annotations
Aspect: biological process
Evidence codes: IBA biological aspect of ancestor

Genes annotated directly (1):
- rad16 (DNA repair endonuclease XPF): involved in, IBA

GO term: double-strand break repair via single-strand annealing, removal of nonhomologous ends
During DSBR via single-strand annealing, the removal of nonhomologous sequences at the broken 3' single-strand DNA end before DNA repair synthesis can occur.
Identifier: GO:0000736
Parent terms: is a removal of nonhomologous ends; part of double-strand break repair via single-strand annealing
